Regulator: BTAF1 (B-TFIID TATA-box binding protein associated factor 1)
Species: Homo sapiens
Database: RegNetwork

Targets (3):
TBP, DR1, MVD
